microRNA set: SNX2
Species: Homo sapiens
Database: miEAA, NPInter mature

microRNAs (14):
hsa-miR-219a-5p hsa-miR-4676-3p hsa-miR-299-3p hsa-miR-146b-5p hsa-miR-876-5p hsa-miR-486-3p hsa-miR-140-3p hsa-miR-4782-5p hsa-miR-146a-3p hsa-miR-532-3p hsa-miR-452-3p hsa-miR-7153-5p hsa-miR-382-5p hsa-miR-892c-3p
